Disease: bradyopsia 1
Species: Caenorhabditis elegans
Database: Alliance of Genome Resources disease annotations
Description: A braydopsia that has material basis in homozygous or compound heterozygous mutation in the RGS9 gene on chromosome 17q24.
Identifier: DOID:0070363
Synonyms: PERRS1; prolonged electroretinal response suppression 1; RGS9-RELATED CONDITION; RGS9-RELATED DISORDERS
Parent terms: is a bradyopsia
Evidence codes: IEA electronic annotation

Associated genes (1):
- eat-16 (RGS domain-containing protein;Regulator of G-protein signaling 7): implicated via orthology, IEA based on RGS9 (Hsa)
